Organism: Escherichia coli K-12
Source: Gene Ontology annotations
Aspect: molecular function
Evidence codes: IMP mutant phenotype

Genes annotated directly (1):
- cycA (D-serine/alanine/glycine:H(+)symporter): enables, IMP PMID:15221223

GO term: beta-alanine transmembrane transporter activity
Enables the transfer of beta-alanine from one side of a membrane to the other. Beta-alanine is 3-aminopropanoic acid.
Identifier: GO:0001761
Parent terms: is a neutral L-amino acid transmembrane transporter activity; is a carboxylic acid transmembrane transporter activity
